Organism: Xenopus tropicalis
Source: Gene Ontology annotations
Aspect: cellular component
Evidence codes: IEA electronic annotation

Genes annotated directly (2):
- rab30 (RAB30, member RAS oncogene family): located in, IEA
- rab39b (RAB39B, member RAS oncogene family): located in, IEA

GO term: autolysosome membrane
A lipid bilayer that surrounds an autolysosome, a single-membrane-bounded vesicle in which endogenous cellular material is degraded.
Identifier: GO:0120281
Parent terms: is a lysosomal membrane; part of autolysosome
